Organism: Homo sapiens
Source: Harmonizome
Significance values for all gene-SNP pairs testing likelihood that SNP affects gene expression

## chr18_65747178_C_T_b38
SNP on Chromosome 18 (Genotype Tissue Expression, rs10084067)
Genes: CDH19

## chr8_143578343_C_CCCGA_b38
SNP on Chromosome 8 (Genotype Tissue Expression, rs146163552)
Genes: NAPRT, MROH6

## chr11_73667929_C_T_b38
SNP on Chromosome 11 (Genotype Tissue Expression, rs12366033)
Genes: RAB6A

## chr2_238325091_T_C_b38
SNP on Chromosome 2 (Genotype Tissue Expression, rs4663304)
Genes: IFT54

## chr3_197165546_C_T_b38
SNP on Chromosome 3 (Genotype Tissue Expression, rs958902)
Genes: DLG1

## chr7_100729121_T_A_b38
SNP on Chromosome 7 (Genotype Tissue Expression, rs4729607)
Genes: ZAN

## chr7_95772385_T_G_b38
SNP on Chromosome 7 (Genotype Tissue Expression, rs1824871)
Genes: DYNC1I1

## chr1_6523641_T_C_b38
SNP on Chromosome 1 (Genotype Tissue Expression, rs10158949)
Genes: NOL9

## chr3_35524045_T_C_b38
SNP on Chromosome 3 (Genotype Tissue Expression, rs6801949)
Genes: ARPP21

## chr2_237346_GGTGACACTACCA_G_b38
SNP on Chromosome 2 (Genotype Tissue Expression, rs3838489)
Genes: SH3YL1, ALKAL2

## chr7_77894388_C_T_b38
SNP on Chromosome 7 (Genotype Tissue Expression, rs10252383)
Genes: TMEM60

## chr12_48314476_G_T_b38
SNP on Chromosome 12 (Genotype Tissue Expression, rs2634691)
Genes: ZNF641, H1-7

## chr19_2726656_C_T_b38
SNP on Chromosome 19 (Genotype Tissue Expression, rs62121115)
Genes: DIRAS1

## chr7_3293388_C_G_b38
SNP on Chromosome 7 (Genotype Tissue Expression, rs7793200)
Genes: SDK1

## chr4_80694034_T_C_b38
SNP on Chromosome 4 (Genotype Tissue Expression, rs17004971)
Genes: CFAP299

## chr11_226477_C_T_b38
SNP on Chromosome 11 (Genotype Tissue Expression, rs12785308)
Genes: RIC8A

## chr7_73845605_T_C_b38
SNP on Chromosome 7 (Genotype Tissue Expression, rs4301345)
Genes: METTL27

## chr2_131493393_T_C_b38
SNP on Chromosome 2 (Genotype Tissue Expression, rs12472061)
Genes: MZT2A

## chr7_99888552_C_T_b38
SNP on Chromosome 7 (Genotype Tissue Expression, rs4727437)
Genes: TRIM4

## chr1_45485280_C_G_b38
SNP on Chromosome 1 (Genotype Tissue Expression, rs7549169)
Genes: CCDC163

## chr7_1467375_G_A_b38
SNP on Chromosome 7 (Genotype Tissue Expression, rs6962610)
Genes: INTS1

## chr2_200624742_A_C_b38
SNP on Chromosome 2 (Genotype Tissue Expression, rs16833921)
Genes: AOX1

## chr1_3857985_C_T_b38
SNP on Chromosome 1 (Genotype Tissue Expression, rs12127619)
Genes: CEP104

## chr2_86140618_C_G_b38
SNP on Chromosome 2 (Genotype Tissue Expression, rs2278084)
Genes: MRPL35

## chr14_70911643_G_C_b38
SNP on Chromosome 14 (Genotype Tissue Expression, rs2526875)
Genes: PCNX1

## chr3_56583142_T_C_b38
SNP on Chromosome 3 (Genotype Tissue Expression, rs6764730)
Genes: CCDC66

## chrX_43740189_T_C_b38
SNP on Chromosome X (Genotype Tissue Expression, rs2072744)
Genes: MAOA

## chr12_9965265_T_C_b38
SNP on Chromosome 12 (Genotype Tissue Expression, rs12230638)
Genes: CLEC12A

## chr2_70279199_ACTT_A_b38
SNP on Chromosome 2 (Genotype Tissue Expression, rs55789088)
Genes: TIMCC

## chr2_227200299_T_C_b38
SNP on Chromosome 2 (Genotype Tissue Expression, rs6726589)
Genes: COL4A4


Collection: GTEx eQTL 2025
